Organism: Drosophila melanogaster
Source: FlyEnrichr library GO Biological Process 2018
Set type: genes annotated to a Gene Ontology biological process

Genes (12):
- CG10909 (uncharacterized protein)
- CG11837 (uncharacterized protein)
- CG3527 (uncharacterized protein)
- CG8939 (uncharacterized protein)
- Fib (Fibrillarin)
- Gar1 (Gar1 ribonucleoprotein)
- l(2)10685 (lethal (2) 10685)
- mtTFB1 (Mitochondrial Transcription Factor B1)
- mtTFB2 (mitochondrial transcription factor B2)
- NHP2 (NHP2)
- Nop10 (Nop10 ribonucleoprotein)
- Nop60B (Nucleolar protein at 60B)

Gene list: rRNA modification (GO:0000154)
